Organism: Homo sapiens
Source: CellMarker 2.0
Tissue: Amniotic fluid
Condition: normal

Marker genes (1):
- CD44 (CD44 molecule (IN blood group)): experiment (PMID 28017358)

Cell type: Mesenchymal stem cell, Amniotic fluid
Cell Ontology: CL:0000134
Papers: Differentiation of mesenchymal stem cells from human amniotic fluid to vascular endothelial cells. Acta histochemica 2016 (PMID 28017358)
